GO term: negative regulation of tooth mineralization
Species: Macaca mulatta
Database: Gene Ontology annotations
Description: Any process that stops, prevents, or reduces the frequency, rate or extent of tooth mineralization, the deposition of calcium salts in tooth structures.
Identifier: GO:0070171
Parent terms: is a negative regulation of biomineral tissue development; is a regulation of tooth mineralization
Regulates: negatively regulates tooth mineralization
Aspect: biological process
Evidence codes: IEA electronic annotation

Genes annotated directly (2):
- BCOR (BCL6 corepressor): involved in, IEA
- ASPN (asporin): involved in, IEA
